# PMC5263239-mmc2.xls-MLL-AF4 Patient Cells-Spreading Targets Gene Names 94 Unique KMT2A

Organism: Homo sapiens
Source: Enrichr library Rummagene transcription factors
Set type: gene sets mined from supplementary tables of open-access papers
Resource: https://rummagene.com/

Genes (85):
AFF1 APOLD1 ARHGEF7 ARID1B ARPP21 ATP1B3 B4GALT1 BACH2 BANK1 BCL11A BCL7A BCOR BTG1 CDCA7L CDK6 CELF2 CHD2 CHST11 DGKD ELF1 EMB EPM2A ERG ESYT2 EVI2B
EZR FLT3 FMNL3 FOXP1 GNAQ GNAS GREM1 H2BC5 IGF2BP2 IGF2BP3 IKZF1 IL7R IRAG2 ITGA4 JMJD1C KLRC4-KLRK1 KLRK1 KMT2E LDLRAD4 LEF1 LRRFIP1 LRRK2 LYN MBNL1 MEF2C
MEIS1 MYB NGLY1 NR3C1 NT5C2 PAG1 PAN3 PAX5 PLAC8 PPP1R16B PPP3CC PROM1 PTGER4 RASGEF1B RCC1 REEP3 REV3L RHOH RNASEH2B RNF125 RNF220 RUNX1 RUNX2 SNX5 STK17B
SYK TAGAP TAPT1 TGFBR2 TNFAIP3 UBASH3B YBX3 ZC3H12C ZCCHC7 ZEB2

Study: PMC5263239
